negative regulation of lymphocyte apoptotic process (GO:0070229)
Rattus norvegicus, miEAA, GO Annotations indirect mature

microRNAs (4):
- rno-miR-1-3p
- rno-miR-15b-5p
- rno-miR-16-5p
- rno-miR-34a-5p
